Relations of Homo sapiens DDX43 in curated interaction databases, through Pathway Commons

DDX43 interacts with APP (BioGRID) [PMID 21244100, 21832049]; CYSRT1 (IntAct/BioGRID) [PMID 32296183]; DCAF4 (BioGRID) [PMID 37689310]; DDX53 (IntAct/BioGRID) [PMID 28514442, 33961781]; DHX15 (BioGRID) [PMID 26344197]; GORASP2 (BioGRID) [PMID 26344197]; HDLBP (BioGRID) [PMID 26344197]; HNRNPH1 (BioGRID) [PMID 26344197]; HNRNPH3 (BioGRID) [PMID 26344197]; KHDRBS2 (BioGRID) [PMID 26344197]; KRTAP10-3 (BioGRID) [PMID 25416956]; KRTAP10-8 (IntAct/BioGRID) [PMID 32296183]; LMNA (BioGRID) [PMID 24623722]; MYC (BioGRID) [PMID 29467282]; NEK4 (IntAct/BioGRID) [PMID 25798074]; NR2C2 (BioGRID) [PMID 30463901]; PTK2 (IntAct/BioGRID) [PMID 32707033, 36736316].